Gene list: chromatin
Species: Homo sapiens
Database: Harmonizome dataset GeneRIF Biological Term Annotations
Description: The ordered and organized complex of DNA, protein, and sometimes RNA, that forms the chromosome. (Gene Ontology, GO_0000785)
Set type: biological term
Association: gene-biological term associations from literature-supported statements describing functions of genes
Measurement: association by literature curation

Genes (771):
ABCA1, ABCB11, ABL1, ACD, ACIN1, ACTG1, ACTL6A, ACTR5, ADAT2, ADNP, AGO1, AGO2, AGT, AGTR1, AICDA, AIFM1, AIRE, AKT1, ALKBH4, ALL1, ALOX15, ALX3, ANG, ANK1, ANP32A,
ANXA2, APC, APEX1, APOA1, APOA4, APOA5, APOC3, APP, AR, ARID1A, ARID1B, ARID4A, ASF1A, ASF1B, ASH1L, ATAD2, ATAD5, ATF3, ATM, ATR, ATRX, ATXN10, AURKA, AURKB, B3GALT5,
BAG1, BAG6, BAHD1, BANF1, BANP, BARD1, BASP1, BAZ1B, BCAR1, BCL2, BCL6, BHLHE41, BIRC7, BLM, BMI1, BRCA1, BRCA2, BRD2, BRD3, BRD4, BRIP1, BTAF1, BTG3, BUD23, CABIN1,
CARM1, CASP3, CASP6, CASP7, CAV1, CBX1, CBX2, CBX3, CBX4, CBX5, CCL2, CCN2, CCNB1, CCND1, CD151, CD19, CD6, CD79B, CDAN1, CDC45, CDC6, CDC7, CDCA2, CDH6, CDK1,
CDK2, CDK2AP1, CDK9, CDKN1A, CDKN1C, CDKN2A, CDT1, CDX1, CDX2, CDYL, CEACAM1, CEBPA, CEBPB, CENPA, CENPB, CENPC, CENPF, CENPH, CENPN, CENPS, CFL1, CFTR, CHAF1A, CHAF1B, CHD1,
CHD1L, CHD2, CHD3, CHD4, CHD6, CHD7, CHD8, CHD9, CHEK1, CHEK2, CHMP1A, CHMP4B, CHMP6, CHRNA7, CHTOP, CHUK, CIITA, CKAP2, CLDN5, CLU, CNOT2, COL1A1, COL1A2, COMMD1, COPS2,
CR2, CREB1, CREBBP, CREM, CRH, CRYAB, CSE1L, CSF3, CSNK2A1, CSTB, CTCF, CTCFL, CTF1, CTNNB1, CUL4A, CUL4B, CXCL12, CXCL8, CYBB, CYLD, CYP27B1, CYP2B6, CYP3A4, CYP7A1, DACH1,
DAXX, DCLRE1B, DDB1, DDB2, DDX1, DEK, DFFA, DFFB, DHRS4, DIRAS3, DMPK, DNAJC2, DNASE1, DNMT1, DNMT3A, DNMT3B, DOK4, DOT1L, DPF3, DPT, DSC3, DTL, DUSP1, DUX4, E2F1,
EBF1, EDN1, EED, EGFR, EHMT2, ELANE, ENDOG, EP300, EP400, EPAS1, ERCC1, ERCC6, ERCC6L, ERCC8, ERG, ESCO1, ESCO2, ESR1, ESR2, ETS1, ETV4, EWSR1, EZH1, EZH2, F2R,
FAAP24, FANCA, FANCC, FANCD2, FANCG, FANCI, FANCM, FASLG, FFAR1, FGF2, FKBP3, FLI1, FLII, FLT1, FMR1, FOS, FOSL1, FOXA1, FOXG1, FOXI1, FOXK2, FOXL2, FOXM1, FOXO1, FOXP3,
FRG1, FSHMD1A, FXN, FZD3, GABRB3, GAPDH, GATA1, GATA2, GATA3, GATA4, GATA6, GC, GCG, GFAP, GFI1B, GH1, GINS1, GLI1, GLI2, GMCL1, GMNN, GNB1, GNG3, GRIA2, GSN,
GTF2A1L, GTF2H4, GTF2I, GTF3C1, H1-0, H1-1, H1-2, H1-4, H1-5, H1-8, H19, H2AB3, H2AC12, H2AC20, H2AC21, H2AX, H2AZ1, H2BC21, H2BC3, H3-3A, H3-4, H3C14, H3C15, H4C14, H4C16,
HAMP, HAS2-AS1, HBA2, HBB, HBE1, HBFQTL2, HBG1, HBG2, HCFC1, HDAC1, HDAC2, HDAC3, HDAC8, HDAC9, HELB, HELLS, HIF1A, HIRA, HJURP, HLA-DQA1, HLA-DRB1, HLA-G, HLCS, HMGA1, HMGA2,
HMGB1, HMGN1, HMGN2, HMGN5, HMOX1, HNF4A, HNRNPA2B1, HOXB13, HR, HRH1, HSF1, HSF2, HSPA5, HUS1, ID3, IFNG, IGF1, IGF2, IKZF1, IKZF3, IL12A, IL13, IL15, IL1A, IL1B,
IL2, IL4, IL5, IL6, ING1, ING2, ING4, INO80, INO80C, IPO13, IRF3, IRF8, ITGA2, ITGAL, ITGB4, ITGB8, JAK2, JARID2, JUN, JUNB, KAT2A, KAT2B, KAT5, KAT6B, KAT7,
KAT8, KCNQ1, KCNQ1OT1, KDM1A, KDM4A, KDM4B, KDM5B, KDM5C, KIN, KLF1, KLF14, KLF6, KLK3, KMT2A, KMT2E, KMT5A, KMT5AP1, L3MBTL1, L3MBTL2, LALBA, LARP7, LBR, LDB1, LIG4, LMNA,
LMNB1, LRWD1, MAML1, MAOA, MAOB, MAPK1, MAPK14, MAPK3, MAPT, MAU2, MBD1, MCL1, MCM10, MCM2, MCM3AP, MCM4, MCM5, MCM6, MCM7, MCM8, MCM9, MCMBP, MCPH1, MDC1, MECOM,
MECP2, MEN1, MEOX2, MFGE8, MIB2, MIF, MIR17, MIR192, MIR205, MIR26A1, MIR34B, MIR512-1, MIR512-2, MITF, MKI67, MLH1, MLLT10, MLLT3, MME, MMP2, MMP9, MMS22L, MNT, MORC2, MPHOSPH8,
MPO, MRE11, MRPS30, MRTFA, MS4A12, MSH2, MSH6, MSL3, MST1, MST1R, MUM1, MYB, MYC, MYCN, MYO1C, MYOD1, NAP1L1, NASP, NBN, NCOA1, NCOR2, NEDD1, NEK1, NELFB, NF1,
NFAT5, NFATC1, NFATC2, NFE2, NFIC, NFIL3, NFKB1, NFKBIZ, NHEJ1, NIPBL, NKX2-1, NKX2-3, NLRP7, NODAL, NOL4L, NOS2, NOTCH1, NOVA1, NPHS1, NPM1, NPM2, NPM3, NR0B2, NR1H4, NR1I3,
NR3C1, NSD2, NSMCE2, NUCLEOLIN, NUMA1, NUP98, NUTM1, OCLN, OGG1, OPRM1, ORC1, ORC2, OTUB1, PADI2, PADI4, PAF1, PAK1, PALB2, PARG, PARP1, PAX5, PAXIP1, PAXX, PBRM1, PCGF2,
PCNA, PELP1, PGF, PGR, PHB1, PHB2, PHC1, PHF13, PI3, PIK3CG, PIM1, PIN1, PLK1, PML, POLH, POU2F1, POU5F1, PPARD, PPARGC1B, PPM1D, PPP1CA, PPP1CB, PPP1CC, PPP1R10, PPP1R7,
PPP2R1A, PPP4C, PRB2, PRDM1, PRF1, PRKAA2, PRKDC, PRMT5, PSG5, PSIP1, PTEN, PTGS2, PTMA, PTPRC, PYCARD, RAD1, RAD18, RAD21, RAD50, RAD51, RAD54L, RAD9A, RAE1, RAG2, RAI1,
RAN, RARA, RARB, RASSF1, RB1, RBL2, RBPJ, RCC1, RCOR1, REEP3, REEP4, RELA, REST, RET, RFX6, RFXAP, RGCC, RIF1, RN7SK, RNASE4, RNF168, RNF169, RNF2, RNF20, RNF40,
RNF8, ROCK2, RPA1, RPS6KA3, RRP1B, RSF1, RUNX1, RUNX2, RUNX3, RUVBL1, RUVBL2, S100A10, S100A4, SAP130, SATB1, SBSN, SEH1L, SENP7, SET, SETD1A, SETD2, SETD6, SETD7, SETDB1, SETP14,
SETX, SFMBT1, SHH, SHOX, SIN3A, SIN3B, SIRT6, SIRT7, SLBP, SLC12A6, SLC5A6, SMAD3, SMAD4, SMARCA1, SMARCA2, SMARCA4, SMARCA5, SMARCAD1, SMARCAL1, SMARCB1, SMARCD1, SMARCD3, SMARCE1, SMC5, SMC6,
SNAI1, SNAI2, SND1, SOCS1, SOD2, SOX10, SOX2, SOX9, SP1, SP3, SPI1, SPIB, SPN, SPTY2D1, SRCAP, SRGN, SRRM1, SRSF1, SRSF3, SSB, SSRP1, STAT1, STAT2, STAT3, STAT6,
STK11, STRA13, STRAP, SUB1, SUMO2, SUMO3, SUZ12, TAL1, TAP1, TAP2, TCEA1, TCF20, TCF3, TCF7L2, TERT, TET1, TET3, TFAP2C, TFF1, TFPI2, TGFB1, TGFB1I1, TGFBI, TGFBR2, TGM1,
TGM2, TH, TINF2, TJP1, TLE1, TLE4, TLK1, TLX1, TMPO, TNF, TNKS, TONSL, TOP1, TOP2A, TOPBP1, TOPORS, TOX3, TOX4, TP53, TP53BP1, TP63, TP73, TPM1, TRB, TRIM22,
TRIM28, TRIM33, TRRAP, TSPYL1, TSSK6, TTF1, TWIST1, UBC, UBE3A, UBN1, UBTF, URI1, USF1, USP3, USP7, UTF1, UXT, VCP, VDR, VEGFA, VEGFC, VHL, VIM, WAPL, WAS,
WBP2, WDHD1, WDR82, WNT1, WRN, XBP1, XPA, XPC, XRCC1, XRCC4, XRCC5, YY1, ZBTB1, ZBTB17, ZBTB7A, ZMIZ2, ZMYND11, ZMYND8, ZNF143, ZNF668, ZNF827
